Organism: Homo sapiens
Source: Harmonizome dataset NURSA Protein-Protein Interactions
Set type: interacting protein
Association: protein-protein associations by co-occurrence of proteins in complexes recovered using IP-MS
Measurement: protein complex by immuno-precipitation followed by mass spectrometry

Genes (3):
- PSMC2 (proteasome 26S subunit, ATPase 2)
- PSMD3 (proteasome 26S subunit, non-ATPase 3)
- PSMC5 (proteasome 26S subunit, ATPase 5)

Gene list: PSMD11
proteasome (prosome, macropain) 26S subunit, non-ATPase, 11. The 26S proteasome is a multicatalytic proteinase complex with a highly ordered structure composed of 2 complexes, a 20S core and a 19S regulator. The 20S core is composed of 4 rings of 28 non-identical subunits; 2 rings are composed of 7 alpha subunits and 2 rings are composed of 7 beta subunits. The 19S regulator is composed of a base, which contains 6 ATPase subunits and 2 non-ATPase subunits, and a lid, which contains up to 10 non-ATPase subunits. Proteasomes are distributed throughout eukaryotic cells at a high concentration and cleave peptides in an ATP/ubiquitin-dependent process in a non-lysosomal pathway. This gene encodes a member of the proteasome subunit S9 family that functions as a non-ATPase subunit of the 19S regulator and is phosphorylated by AMP-activated protein kinase. Alternatively spliced transcript variants have been observed for this gene. [provided by RefSeq, Jul 2012] (NCBI Entrez Gene Database, 5717)
Link: http://www.ncbi.nlm.nih.gov/gene/5717
